Organism: Homo sapiens
Source: Enrichr library lncHUB lncRNA Co-Expression
Set type: genes whose expression correlates most with the named gene across public RNA-seq samples
Resource: https://amp.pharm.mssm.edu/lnchub/

Genes (100):
IER5L LYPD1 IFNA4 TMEM185B LRFN3 MAGEF1 ERF TBCCD1 PRMT2IP SPON1 GPR39 ARL6IP6 FAM90A1 LSG1 CDKN2A OST4 GARIN5A UPK3BL1 ZNF467 PPP5C NPR1 RNF5 KCNK15 SOX18 C2orf15
XXYLT1 WT1 FGF12 TMEM41A GTF3C2 MRPL3 RHEB WDR45B SENP2 AGBL5 KLHL24 HOXD3 ZSWIM4 FAM171A2 GORASP2 ECT2 KLHL14 PAIP1 NDUFB5 SAMD4B XKR7 ACTL6A POLR2J3 CDH12 RBM38
IRF2BPL HOXD4 ZNF771 MAP3K13 DYRK1B F8A2 SOX12 RIMKLA PTF1A LEMD1 SINHCAF PARS2 ZNF618 FOXO6 TXNRD1 FIGNL2 SLCO3A1 PSMD2 MDK PDCD10 LYPD6B MEIS1 LIPT2 NPPC CTXN1
MUC16 CTCFL GSK3A VDAC2 ZNF503 ZFP92 MLF1 CEL EMX2 BCAM FGF18 DOK7 VWDE DVL3 CLDN6 CIC PRKCI IFT70B KCNH7 CDR2L RCN2 ALG3 MB21D2 OTUB1 RNF26

Gene set: FGF12-AS2
